# L-xylulose reductase (NADPH) activity

Organism: Homo sapiens
Source: Gene Ontology annotations
Aspect: molecular function
Evidence codes: IBA biological aspect of ancestor; IDA direct assay; IEA electronic annotation; IMP mutant phenotype; TAS traceable author statement

Catalysis of the reaction: NADP+ + xylitol = L-xylulose + H+ + NADPH.

Genes annotated directly (1):
- DCXR (dicarbonyl and L-xylulose reductase): enables, IDA PMID:11882650; IMP PMID:22042873; TAS; IEA; 1 more

Identifier: GO:0050038
Parent terms: is a oxidoreductase activity, acting on the CH-OH group of donors, NAD or NADP as acceptor
